HSC4
Homo sapiens, Harmonizome dataset DepMap CRISPR Gene Dependency

Link: https://depmap.org/portal/cell_line/ACH-000546
Set type: cell line
Association: gene-cell line associations by sensitivity of cell line to gene knockdown
Measurement: relative cell proliferation

Genes (667):
PLEKHH1, RDH12, GARIN2, AP5M1, CCDC175, RHOJ, DAAM1, ARG2, BMP4, SI, GABRG1, PDE6A, PLEKHD1, CLTRN, GADL1, PVALB, RGS6, LYPLAL1, VNN2, HSPA2, MS4A7, HHLA2, GPHN, ZBBX, BIVM,
TRIM59, ZCCHC14, GPR135, CATSPER4, RTN1, CYP4A11, NIT2, ACTN1, GPR22, PSEN1, CNN1, FAM133A, SYNJ2BP, ZNF99, PHTF2, CCDC198, DCUN1D4, ARHGEF28, SMIM21, ZFYVE26, PPM1A, ZNF426, UGT2B15, NTMT2, PARD3B,
PHOSPHO2, PLPP4, PELI2, NUCB2, TOMM20L, HYCC1, SYTL4, PALS1, AKAP5, MAEL, CNPY1, PLEK2, CFAP92, ERLN, LGSN, GSTM2, CYSLTR2, KLF12, ARB2A, DEFB121, ARL14EPL, RFX3, ZNF684, CAAP1, CD48,
HDAC2, PTH, KPTN, RNF128, SPINK14, HSPA12A, ZFP3, HMGB4, IQCB1, EVX2, BPIFC, FAM76A, DACT1, MTNAP1, CKAP2, C4BPB, DKKL1, PALS2, SLAMF1, ZNF585B, KCNH5, KCNE3, FAM220A, ARAP2, MS4A1,
SPANXN4, CCNDBP1, RIMOC1, ITSN1, MYH6, FRY, MPL, NMI, ABCD2, PPP2CB, ADORA2A, RBPMS, PLAAT5, HSF2, UGT2B4, CLEC4A, SPTB, AGR3, SELENOK, TRMT10A, SCN10A, ZFAND1, ZNF567, SLC6A4, SLITRK2,
LGALS3, SMIM20, ARMH4, PTPN3, GNAT1, SMAP2, SNX15, CACNA2D1, ZBTB1, VGLL2, SPAG16, SRSF5, SERPINI2, GALNT16, ESR2, PIPOX, FHL3, FRA10AC1, GBE1, TAC1, ZNF441, MME, FAM47E, SPATA9, SERTAD3,
GLYATL2, MYCL, BLOC1S6, OTX2, MS4A6A, BCL7C, FXYD4, LMOD3, USP30, AGBL3, SYNE2, SEC14L2, PLCL2, SLC5A5, FKBPL, PCLO, FAM217B, HIF3A, DERL1, KLHL5, FABP7, PTRH2, S100A10, ZFP69B, MAPK1IP1L,
ZFYVE27, EMID1, CERS1, SPAM1, LZIC, SLC10A1, IL7, RGS13, LRRC19, BMAL1, TMEM176B, PRR14L, DCHS1, CDKN3, OLFML1, LBHD1, ACSL5, TFCP2L1, COL4A3, ZNF177, NCAM2, SKAP2, RTL3, REDIC1, TCP11L1,
SVIP, WNT5A, CBLN4, TAFA1, ITGA3, SPAG6, RASD2, BNIP3, OTOA, THUMPD2, ZBTB37, SPHKAP, NLGN1, TMEM67, DLGAP5, DPP4, CACNG3, TMPRSS11B, CRIPT, TMEM92, TAS2R14, KRT82, ZFHX2, CD180, CLIC4,
FAM13A, ZNF165, ZNF440, MAP3K7, ERBIN, SGTB, SLC22A10, GALNT5, CDC20B, TEX47, MTFR1, CCP110, ZNF350, NIBAN1, ALG5, PGM2L1, DNASE2, ACTRT3, COL19A1, AKNA, ZNF607, IVNS1ABP, TDRD10, SERPINB9, KCNA10,
SERPINI1, GPR34, LYSMD3, PKHD1, FAM47B, UGT1A10, SPATA18, CUTC, ERV3-1, SLITRK1, LZTFL1, RAB15, SPATA32, KISS1, CACNA1A, HMGXB4, EIF1B, CLHC1, CCDC172, ZNF484, HTRA2, LIN9, PRPSAP2, GARIN3, FOLH1,
SEC14L3, PTAFR, CEP152, TMEM68, OLA1, SH2D1B, CYP4F22, MEI4, LYSMD4, TSPAN18, ZNF404, AKAP8, PHF10, TMEM42, CD59, MIPOL1, VEPH1, CHI3L2, NGEF, PINLYP, CEP295, ANKRD46, CDK14, ARHGEF9, ZNF222,
MAP2K4, TEX101, CDKL5, PIK3R3, CDK8, IFI6, CNOT7, GRAMD2B, ORC2, ZBTB8A, PDZD9, DAPK1, VAX1, C2orf76, GRN, HSPB3, CFAP161, GMFB, SYNPO2L, CPO, GBP5, FFAR1, FMNL1, CCR3, DNAH14,
C2orf66, TRIP4, DRC5, CIMAP3, ZNF727, ATF2, UBE2K, CNGA1, MAJIN, PPT1, TMEM39A, RGS16, KCNH1, C8A, SLC9A8, ABHD8, SPZ1, PHACTR2, MYEF2, CEP135, BRD7, PPP1R26, ENAM, SLC22A12, CCDC63,
SIPA1L1, HIVEP3, NOSIP, ARSB, PTCH1, PDZD11, B4GALT2, COL9A1, DEFB118, TRIP13, TAS2R8, TNFSF13, ENPP5, TGDS, FAM124B, ITGB1, LCE3C, ZNF224, IL2, CBX6, POC1B, APEX1, IL17RB, SLC25A25, STAP1,
PSRC1, IFT20, SIRPD, WIPF3, IGSF5, KLB, TICAM2, CCR1, ATXN1L, ZNF501, DNAH6, SGCG, HABP2, ZNF652, FAM151B, KLF17, EPB41L4B, NANOGNB, KIF22, NOSTRIN, NOS1, PTGER1, ZNF679, ASPRV1, CCDC182,
PLXDC1, RAD51B, SLC7A10, PRAME, PDZK1IP1, SLTM, TRA2A, RGS7, ANGPTL2, RNF150, COPRS, PRG2, CHMP1B, CCDC77, TMEM151A, PIMREG, TMC5, MYL6, MOCS2, ATOH8, PPME1, ATAD1, KCTD9, KRTAP11-1, TRDN,
PTPN4, IFI30, HSBP1, VGLL3, TOMM70, CDKL3, CEP63, IHH, ZNF285, MAPK1, IL20, ERO1A, SOST, MGAT3, EVX1, IQUB, ARMH1, KRT37, TYW1, RSU1, GPCPD1, PTPRO, LMX1A, CDR2, LRIF1,
ARMC3, PTP4A1, ADIRF, FAM135A, ANKMY2, TMEM229B, HMGCL, CFAP144, SLC38A6, SUV39H2, UEVLD, MRPL11, KCNIP4, ACOT9, RGS2, RASGRP2, IDS, KAT2A, SNTA1, SVBP, PRR11, N4BP2L2, FSD1L, ZNF75A, ZNF430,
GTPBP10, EGFR, GNG13, SERPINB8, CIBAR1, YIPF3, KRT4, GUCA2A, DMTN, WNT4, TMEM217, SAA4, RUNDC3B, NRCAM, ZNF654, ACADSB, LRTM1, FIGLA, COXFA4L3, NID2, ZNF283, KRTAP19-6, CHP2, METTL27, TMED6,
CHURC1, SERPINB12, TSSK1B, LCT, HMGN4, TMEM41B, ZNF91, CCR10, VAMP8, CPAMD8, ASIP, UGT3A2, DDHD1, MLLT6, BOLA3, AASDH, TMEM248, STX3, TMIGD1, GTF2IRD1, SLC4A8, DQX1, CHLSN, ABCA5, NEMP2,
COA3, ASNS, TIMD4, KCTD6, PIWIL3, ATL3, EPHA10, HACD4, GCNT4, SH3GL2, USP40, ZNF428, DEPDC7, BTBD10, CAB39L, TOMM7, CACNA1G, GTPBP3, RAG1, PRKAG2, CKAP2L, USP44, EFNB3, EIF4E2, TFPI,
PIK3C2G, RNF183, PRLR, RBIS, SPPL2C, PPP2R2A, FHL2, ALG10B, SIRT4, JUNB, CFAP73, RNF185, IST1, CCNC, CIB3, CMC2, NALF2, TCP11L2, IP6K2, SLC22A7, ERMN, TESK2, PCDHGB1, CERKL, PTDSS1,
ALG6, INPP5J, FGF21, UBE2D2, GLRX, PCDHA12, DPCD, DNAJB13, GSDMC, SMIM8, TTBK1, BET1, CFAP221, CX3CL1, IGFL4, CCDC124, GJD2, FABP3, ANKS4B, RGS7BP, CFAP95, PTP4A3, XRCC4, RGS21, DMAC2,
SPEF2, PIWIL1, ZDHHC1, GOLT1B, SEC16B, CASP10, LYZL4, MYF6, BOLL, ABCA8, CD83, NCKAP5L, GLRA2, MRPL48, TAS2R39, ELOF1, PPP3R1, PPID, TBATA, FBXO11, IL6ST, LCORL, MMAA, NABP1, FLACC1,
PTP4A2, RSAD2, KCTD16, PTPRG, OARD1, SLC25A33, SEMA3D, EFCAB5, POLR2M, KIF13B, ZNF493, RPA4, SLFN12L, CPB1, KCNAB1, ATPSCKMT, CFAP251, LIN28B, RAB8A, FAR2, GPAT4, KCNAB3, ISCA1, THRAP3, MSH6,
TOB1, UTP14C, CAPN11, TDRD6, SEC31B, CSF3R, TXNRD2, PEMT, MS4A15, SEMA4F, IL23R, DUS4L, VAMP4, IFNA8, TNFSF12, USP6, ARHGEF38
